regulation protein catabolic process at postsynapse
Homo sapiens, Harmonizome dataset SynGO Synaptic Gene Annotations

Set type: biological term
Association: gene-biological terms associations from curated gene annotations
Measurement: association by literature curation

Genes (15):
TRIM3 UBE2N KLHL17 PLK2 VHL CYLD MIB2 TRAF6 UBE2V1 CUL3 EGLN1 NEDD4 PIN1 MMAB NEDD4L
